Disease: Arachnodactyly
Species: Homo sapiens
Database: DisGeNET, all sources
UMLS: C0003706
Class: Congenital Abnormality

Score 0.3 or more (4):
- FBN1 (fibrillin 1)
- ABL1 (ABL proto-oncogene 1, non-receptor tyrosine kinase)
- NPR3 (natriuretic peptide receptor 3)
- FZD4 (frizzled class receptor 4)

Score 0.1 to 0.3 (98):
FBN2, EFEMP2, ACTA2, ACTG2, ARVCF, BCR, CBS, CTSC, CHN1, CHRNG, CNTN1, COL1A1, COL2A1, COL5A1, COL5A2, COL11A1, COMT, CRKL, ELN, FGFR3, FGFR2, FOXE3, FLNA, FSHR, NR5A1,
GP1BB, LETM1, LOX, SMAD3, MAT2A, MTM1, MYH11, MYLK, NPR2, PEPD, PLOD1, POR, PRKG1, MAPK1, PSMB8, PTCH1, RREB1, SKI, SMARCE1, SMS, SON, TBX1, TGFB2, TGFB3, TGFBR1,
TGFBR2, HIRA, UFD1, WFS1, NSD2, NELFA, MFAP5, LAGE3, PTCH2, HERC1, BMP15, SEC24C, TMEM94, MED12, PQBP1, STUB1, FBLN5, PRDM5, B4GALT7, SATB2, SPIDR, SIN3A, SH2B1, STRN4, PSMC3IP,
PYCR2, DSE, ZDHHC9, OTUD6B, SUFU, OSGEP, CYP26B1, MRPS22, NUP107, PIEZO2, UPF3B, FKRP, ASXL3, SLC2A10, TRIM8, ZNF469, UBE3B, SCARF2, CHST14, AMER1, VPS13B, JMJD1C, KANSL1
